Organism: Homo sapiens
Source: Harmonizome dataset HMDB Metabolites of Enzymes
Set type: metabolite
Association: protein-metabolite associations by manual literature curation
Measurement: association by literature curation

Genes (34):
MOGAT1, PNPLA4, LIPA, APOB, APOA4, PNLIPRP2, DGAT1, APOA1, PNPLA3, LIPE, APOA5, DGAT2, PNLIP, LIPC, CES1, APOE, LIPG, CEL, LIPF, PLB1, SLC27A1, CPT2, MTTP, MOGAT2, MOGAT3,
LPL, APOC3, MGLL, CPT1B, CPT1A, PNLIPRP1, CD36, CETP, P4HB

Set: TG(20:3n6/18:4(6Z,9Z,12Z,15Z)/20:5(5Z,8Z,11Z,14Z,17Z))
Link: http://www.hmdb.ca/metabolites/HMDB53949
